Set: UHRF1
Species: Homo sapiens
Database: Enrichr library BioPlex 2017
Set type: proteins that physically interact with the named protein or belong to its complex
Resource: http://bioplex.hms.harvard.edu/

Genes (11):
- UQCRB (ubiquinol-cytochrome c reductase binding protein)
- TRPV5 (transient receptor potential cation channel subfamily V member 5)
- HBS1L (HBS1 like translational GTPase)
- TCEAL1 (transcription elongation factor A like 1)
- CCNDBP1 (cyclin D1 binding protein 1)
- ZNF18 (zinc finger protein 18)
- MRM3 (mitochondrial rRNA methyltransferase 3)
- WIPI1 (WD repeat domain, phosphoinositide interacting 1)
- BTRC (beta-transducin repeat containing E3 ubiquitin protein ligase)
- TMCC2 (transmembrane and coiled-coil domain family 2)
- ARIH1 (ariadne RBR E3 ubiquitin protein ligase 1)
